1-phosphatidylinositol 4-kinase activity
Schizosaccharomyces pombe, Gene Ontology annotations

Catalysis of the reaction: a 1-phosphatidyl-1D-myo-inositol + ATP = a 1-phosphatidyl-1D-myo-inositol 4-phosphate + ADP + H+.

Identifier: GO:0004430
Synonyms: phosphatidylinositol 4-kinase activity; PI 4-kinase activity; PI4-kinase activity; PI4K; PI4K-alpha activity; PtdIns-4-kinase activity
Parent terms: is a phosphatidylinositol kinase activity
Aspect: molecular function
Evidence codes: EXP inferred from experiment; IBA biological aspect of ancestor; IEA electronic annotation

Genes annotated directly (3):
- pik1 (1-phosphatidylinositol 4-kinase Pik1): enables, EXP (occurs in trans-Golgi network membrane; part of phosphatidylinositol phosphate biosynthetic process) PMID:37815455; IEA; IBA
- lsb6 (1-phosphatidylinositol 4-kinase Lsb6): enables, IEA; IBA
- stt4 (1-phosphatidylinositol 4-kinase Stt4): enables, IEA; IBA
